Organism: Homo sapiens
Source: Alliance of Genome Resources disease annotations
Evidence codes: IAGP association of genotype and phenotype

Associated genes (1):
- RNPC3 (RNA binding region (RNP1, RRM) containing 3): implicated, IAGP

Disease: combined or isolated pituitary growth hormone deficiency 7
A combined pituitary hormone deficiency that has material basis in compound heterozygous mutation in the RNPC3 gene on chromosome 1p21.
Identifier: DOID:0061016
Synonyms: CPHD7; IGHD5; isolated growth hormone deficiency, type 5; isolated growth hormone deficiency type V; RNPC3-related disorder
Parent terms: is a autosomal recessive disease; is a isolated growth hormone deficiency; is a combined pituitary hormone deficiency
